cellular response to chemical stress
Bos taurus, Gene Ontology annotations

Any process that results in a change in state or activity of a cell (in terms of movement, secretion, enzyme production, gene expression, etc.) as a result of a chemical stimulus indicating the organism is under stress.

Identifier: GO:0062197
Parent terms: is a cellular response to stress; is a cellular response to chemical stimulus
Child terms with annotated genes: cellular response to oxidative stress (111); cellular response to hyperoxia (1); cellular response to hydrostatic pressure (1); cellular response to osmotic stress (15); cellular response to nitrosative stress (1)
Aspect: biological process
Evidence codes: IEA electronic annotation

Genes annotated directly (1):
- GDF15 (growth differentiation factor 15): involved in, IEA

Further genes annotated to more specific terms (125):
- A0AAA9TJD5
- A0AAF6YHR7
- A0AAF6YN83
- ABL1 (ABL proto-oncogene 1, non-receptor tyrosine kinase)
- ABL2 (ABL proto-oncogene 2, non-receptor tyrosine kinase)
- ADPRS (ADP-ribosylserine hydrolase)
- AMBP (alpha-1-microglobulin/bikunin precursor)
- ANKZF1 (ankyrin repeat and zinc finger peptidyl tRNA hydrolase 1)
- APOA4 (apolipoprotein A4)
- AQP1 (aquaporin 1)
- ATF2 (activating transcription factor 2)
- ATF4 (activating transcription factor 4)
- ATP13A2 (ATPase cation transporting 13A2)
- BRF2 (BRF2 RNA polymerase III transcription initiation factor subunit)
- CAPN3 (calpain 3)
- CASP3 (caspase 3)
- CCS (copper chaperone for superoxide dismutase)
- CRYGD (crystallin gamma D)
- CUL3 (cullin 3)
- CYGB (cytoglobin)
- CYP1B1 (cytochrome P450 family 1 subfamily B member 1)
- DAPK1 (death associated protein kinase 1)
- ECT2 (epithelial cell transforming 2)
- EDN1 (endothelin 1)
- EDNRA (endothelin receptor type A)
- EIF2S1 (eukaryotic translation initiation factor 2 subunit alpha)
- EPO (erythropoietin)
- ERCC6L2 (ERCC excision repair 6 like 2)
- ETV5 (ETS variant transcription factor 5)
- F1MNQ4
- FABP1 (fatty acid binding protein 1)
- FANCC (FA complementation group C)
- FER (FER tyrosine kinase)
- FOS (Fos proto-oncogene, AP-1 transcription factor subunit)
- FOXO1 (forkhead box O1)
- FOXO3 (forkhead box O3)
- G6PD (glucose-6-phosphate dehydrogenase)
- GPX1 (glutathione peroxidase 1)
- GPX3 (glutathione peroxidase 3)
- GPX4 (glutathione peroxidase 4)
- GPX5 (glutathione peroxidase 5)
- GPX7 (glutathione peroxidase 7)
- GPX8 (glutathione peroxidase 8 (putative))
- GSR (glutathione-disulfide reductase)
- HDAC6 (histone deacetylase 6)
- HIF1A (hypoxia inducible factor 1 subunit alpha)
- HTRA2 (HtrA serine peptidase 2)
- IL6 (interleukin 6)
- LONP1 (lon peptidase 1, mitochondrial)
- LRRK2 (leucine rich repeat kinase 2)
- MAPK13 (mitogen-activated protein kinase 13)
- MAPK7 (mitogen-activated protein kinase 7)
- MB (myoglobin)
- MGST1 (microsomal glutathione S-transferase 1)
- MMP3 (matrix metallopeptidase 3)
- MSRA (methionine sulfoxide reductase A)
- MT3 (metallothionein 3)
- MYLK (myosin light chain kinase)
- NET1 (neuroepithelial cell transforming 1)
- NFE2L1 (NFE2 like bZIP transcription factor 1)
- NFE2L2 (NFE2 like bZIP transcription factor 2)
- NLK (nemo like kinase)
- NQO1 (NAD(P)H quinone dehydrogenase 1)
- OGG1 (8-oxoguanine DNA glycosylase)
- OSER1 (oxidative stress responsive serine rich 1)
- OXSR1 (oxidative stress responsive kinase 1)
- PARK7 (Parkinsonism associated deglycase)
- PDK2 (pyruvate dehydrogenase kinase 2)
- PEX12 (peroxisomal biogenesis factor 12)
- PEX5 (peroxisomal biogenesis factor 5)
- PHKG1 (phosphorylase kinase catalytic subunit gamma 1)
- PIK3CA (phosphatidylinositol-4,5-bisphosphate 3-kinase catalytic subunit alpha)
- PJVK (pejvakin)
- PLA2R1 (phospholipase A2 receptor 1)
- PLEKHA1 (pleckstrin homology domain containing A1)
- PNPT1 (polyribonucleotide nucleotidyltransferase 1)
- PPARGC1A (PPARG coactivator 1 alpha)
- PPEF2 (protein phosphatase with EF-hand domain 2)
- PPIA (peptidylprolyl isomerase A)
- PPIF (peptidylprolyl isomerase F)
- PRDX1 (peroxiredoxin 1)
- PRDX2 (peroxiredoxin 2)
- PRDX3 (peroxiredoxin 3)
- PRDX5 (peroxiredoxin 5)
- PRKCD (protein kinase C delta)
- PRKD1 (protein kinase D1)
- PRR5L (proline rich 5 like)
- PTGS2 (prostaglandin-endoperoxide synthase 2)
- PYCR1 (pyrroline-5-carboxylate reductase 1)
- PYCR2 (pyrroline-5-carboxylate reductase 2)
- PYROXD1 (pyridine nucleotide-disulphide oxidoreductase domain 1)
- RAD52 (RAD52 homolog, DNA repair protein)
- RELA (RELA proto-oncogene, NF-kB subunit)
- RHOB (ras homolog family member B)
- RIPK1 (receptor interacting serine/threonine kinase 1)
- RIPK3 (receptor interacting serine/threonine kinase 3)
- ROMO1 (reactive oxygen species modulator 1)
- SCN7A (sodium voltage-gated channel alpha subunit 7)
- SESN2 (sestrin 2)
- SETX (senataxin)
- SIRT1 (sirtuin 1)
- SIRT2 (sirtuin 2)
- SLC25A24 (solute carrier family 25 member 24)
- SLC4A11 (solute carrier family 4 member 11)
- SNCA (synuclein alpha)
- SOD1 (superoxide dismutase 1)
- SOD2 (superoxide dismutase 2)
- SOD3 (superoxide dismutase 3)
- SRC (SRC proto-oncogene, non-receptor tyrosine kinase)
- STK24 (serine/threonine kinase 24)
- STK26 (serine/threonine kinase 26)
- STOX1 (storkhead box 1)
- STX2 (syntaxin 2)
- TET1 (tet methylcytosine dioxygenase 1)
- TMEM161A (transmembrane protein 161A)
- TNFAIP3 (TNF alpha induced protein 3)
- TRPA1 (transient receptor potential cation channel subfamily A member 1)
- TRPM2 (transient receptor potential cation channel subfamily M member 2)
- TRPV3 (transient receptor potential cation channel subfamily V member 3)
- UCP1 (uncoupling protein 1)
- WNK1 (WNK lysine deficient protein kinase 1)
- WNK3 (WNK lysine deficient protein kinase 3)
- WNT16 (Wnt family member 16)
- ZC3H12A (zinc finger CCCH-type containing 12A)
- ZNF580 (zinc finger protein 580)
